# PMC7927998-2020 249243 SLOMA SUPPL TAB3.xls-down Coding patient2-ZNF8

Organism: Homo sapiens
Source: Enrichr library Rummagene signatures
Set type: gene sets mined from supplementary tables of open-access papers
Resource: https://rummagene.com/

Labelled down (12):
CC2D2B, CH25H, HEMGN, HES6, LYAR, RAMP3, REP15, S100B, SH2D5, SURF6, TMED1, ZNF8

Study: PMC7927998
